Dorsal Inhibitory Neuron 1, spinal cord
Homo sapiens, Human Reference Atlas ASCT+B tables

Located in: lumbar spinal cord dorsal horn
Organ: spinal cord
References: https://doi.org/10.1016/j.neuron.2023.01.007

Gene markers (3):
- CAPN8 (calpain 8)
- LETR1 (lymphatic endothelial transcriptional regulator lncRNA 1)
- NR2F2 (nuclear receptor subfamily 2 group F member 2)
